# LACTOSE

Organism: Homo sapiens
Source: DGIdb

Targets (4):
- CYP1A2 (cytochrome P450 family 1 subfamily A member 2): NCI
- GUCA2A (guanylate cyclase activator 2A): NCI
- PIK3CG (phosphatidylinositol-4,5-bisphosphate 3-kinase catalytic subunit gamma): NCI
- TSHB (thyroid stimulating hormone subunit beta): NCI
